# Vomiting

Organism: Homo sapiens
Source: DisGeNET, all sources
Class: Sign or Symptom

Score 0.3 or more (7):
- ABCB1 (ATP binding cassette subfamily B member 1)
- TACR1 (tachykinin receptor 1)
- GNRH1 (gonadotropin releasing hormone 1)
- IFNA2 (interferon alpha 2)
- IFNG (interferon gamma)
- SLC5A6 (solute carrier family 5 member 6)
- ASPG (asparaginase)

Score 0.1 to 0.3 (198):
ACADM, CASR, EGFR, FBP1, GHSR, NR3C2, ALDH18A1, ACADL, ACADVL, ACAT1, ACP2, ACTG2, ACY1, ALAD, ALDOB, ALPL, APC, AQP2, ARG1, ASL, ASS1, ATRX, AVP, AVPR2, BCKDHA,
BCKDHB, BRAF, BTD, SERPING1, C1QA, C1R, CACNA1A, CPOX, CPS1, CPT2, CTNS, CTNNB1, CYP11A1, CYP11B1, CYP11B2, CYP24A1, CD55, DBH, DBT, DGUOK, DHCR7, DLD, TYMP, EDNRA, ESR1,
ETFA, ETFB, ETFDH, F12, FLNA, GALC, GALE, GALT, GCDH, GLA, HADH, CFH, HFE, HLA-DQA1, HLA-DQB1, HLCS, HMBS, HMGCL, HMGCS2, HNF4A, HPRT1, HSD3B2, CFI, IRAK1, IVD,
KCNJ1, KCNJ11, LIPA, LPL, MC2R, CD46, MECP2, MEN1, MET, MIPEP, MPI, MPV17, MTHFD1, MT-ND1, MT-ND2, MT-ND3, MMUT, MVK, NDUFA1, NDUFA6, NDUFB3, NDUFB9, NDUFB10, NDUFS1, NDUFS2,
NDUFS3, NDUFV1, NDUFS4, NDUFS6, NDUFS8, NDUFV2, OTC, OXCT1, PCCA, PCCB, PMM2, POLG, PPOX, RANBP2, RARS1, RELA, RET, SAA1, SCNN1A, SCNN1B, SCNN1G, SLC1A3, SLC6A8, SLC12A1, SLC12A3,
SLC22A5, SMPD1, SPP1, SSR4, STAR, STAT4, STK11, ABCC8, TAC1, HNF1A, TCN2, TNF, TNFRSF1A, TP53, UCP2, PPM1D, ELP1, DGAT1, ST3GAL5, AIP, SLC7A7, ZEB2, FARSB, SLC25A13, ALG3,
TXNRD2, ADNP, MLYCD, NNT, NDUFAF3, MMACHC, PHGDH, HIBCH, OPLAH, ACAD8, MMADHC, NDUFAF4, RRM2B, ATP6V0A4, NEUROG3, FOXP3, MRPS7, NDUFAF1, SAR1B, TIMMDC1, NBAS, NDUFB11, FOXRED1, TRMU, NAXD,
TMEM126B, KMT2E, MRAP, MCCC1, CDH23, MCCC2, ZFTA, ALG8, NDUFAF5, SUGCT, NUBPL, COA8, PIGY, NDUFAF2, NDUFA11, NAGS, MMAA, ACSF3, MMAB, NDUFS7, BOLA3, ALG11, HELLPAR

Score below 0.1, mostly text-mined (98):
GPT PDE4A OR2AG1 CRP GLP1R HTR3A PDE4D CYP2D6 GCG PTH HTR3B GSTP1 OPRM1 MAPK3 PYY WAS CD160 B3GAT1 EHMT1 ZGLP1 AFP AGT AKT1 ALB STS
ARSD CASP9 CAT CCT6A CDH15 ABCC2 CNR2 COMT CYP2E1 CYP2J2 EPHX2 ERBB2 ERCC2 ERCC4 FAAH PTK2B FGL1 GAST GFAP GCLC FFAR2 HPS1 IL2 ITK KDR
LEP LMNA MAX MC4R NF1 NPY2R PDE4B PIK3CA PIK3CB PIK3CD PIK3CG PPT1 PRKCA PRKCB PRSS1 RNPEP RPL41 RRM1 S100A8 SCT SET SLC22A3 SOX10 SRY STAT3
TCF21 UGCG GHS AP3B1 TRPA1 TUBB3 CYSLTR1 WDHD1 SMUG1 SLC17A5 FLVCR1 DROSHA UGT1A1 MARCHF5 CCL28 GER MMS19 CORO7 PRRT2 HTR3C HTR3D COPD IFNL1

UMLS: C0042963
